phosphatidylserine lysophospholipase A1 activity
Canis lupus familiaris, Gene Ontology annotations

Catalysis of the reaction: a 1-acyl-sn-glycero-3-phospho-L-serine + H2O = sn-glycero-3-phospho-L-serine + a fatty acid + H+.

Identifier: GO:0120560
Synonyms: phosphatidylserine lysophospholipase A1-type activity
Parent terms: is a lysophospholipase A1 activity
Aspect: molecular function
Evidence codes: IBA biological aspect of ancestor; IEA electronic annotation

Genes annotated directly (2):
- ABHD12 (abhydrolase domain containing 12, lysophospholipase): enables, IBA; IEA
- ABHD12B (abhydrolase domain containing 12B): enables, IBA
